# CK syndrome

Organism: Homo sapiens
Source: Rat Genome Database disease ontology annotations
Evidence codes: IAGP association of genotype and phenotype

A lipid metabolism disorder characterized by increased methylsterol levels in cells and cerebrospinal fluid, mild to severe cognitive impairment, seizures, microcephaly, cerebral cortical malformations, dysmorphic facial features, and thin body habitus that has material basis in hemizygous mutation in the NSDHL gene on chromosome Xq28.

Genes annotated directly (1):
- NSDHL (NAD(P) dependent 3-beta-hydroxysteroid dehydrogenase NSDHL): IAGP from OMIM; IAGP from ClinVar PMID:21129721; IAGP from ClinVar PMID:25741868; 1 more

Identifier: DOID:0111898
Synonyms: X-linked intellectual disability-microcephaly-cortical malformation-thin habitus syndrome; X-linked mental retardation with thin body habitus and cortical malformation
Parent terms: is a X-linked recessive disease; is a complex cortical dysplasia with other brain malformations; is a microcephaly; is a syndrome; is a lipid metabolism disorder; is a Thinness; is a X-Linked Intellectual Developmental Disorders
